GO term: signal release
Species: Gallus gallus
Database: Gene Ontology annotations
Description: The process in which a signal is secreted or discharged into the extracellular medium from a cellular source.
Identifier: GO:0023061
Synonyms: signal secretion
Parent terms: is a secretion by cell; part of cell-cell signaling
Child terms with annotated genes: serotonin secretion (2); renin secretion into blood stream (1); prostaglandin secretion (1); hormone secretion (31); Wnt protein secretion (1); signal release from synapse (40)
Aspect: biological process
Evidence codes: IEA electronic annotation

Genes annotated directly (3):
- ABCA1 (ATP binding cassette subfamily A member 1): involved in, IEA
- ADAM17 (ADAM metallopeptidase domain 17): involved in, IEA
- ADAM8 (ADAM metallopeptidase domain 8): involved in, IEA

Further genes annotated to more specific terms (71):
SYK, SYT4, SNAP29, UNC13A, A0A8V0Y343, FFAR4, NOS2, LIN7C, SYN2, CPLX1, RIMS1, HNF1A, FSHB, SLC30A8, A0A8V1AB59, RPH3AL, FAM3B, SYT7, PARK7, SNX19, RIMS4, RPH3A, RIMS3, SV2A, STX1A,
EXOC3L1, A0A8V0X654, RAB11FIP2, TGFB1, SYN3, OTOF, TBX3, SYT8, LOC769223, ADCYAP1, GNRH1, SLC18A2, SYT1, CADPS, DOC2B, CPLX3, PDZD11, LOC415414, EDNRB, EDN3, WLS, KCNQ1, FSHR, VIP, INHBA,
STXBP1, CPLX4, RAB3A, CPLX2, BEST1, PTPRN, NR3C1, SYT13, FZD4, SELENOT, SNAP25, WNK4, STX19, STX11, SYT11, CADPS2, MAFA, FAM129B, SYT9, RIMS2, HNF1B
